Organism: Sus scrofa
Source: Gene Ontology annotations
Aspect: molecular function
Evidence codes: IEA electronic annotation

Genes annotated directly (3):
- EPHA8 (EPH receptor A8): enables, IEA
- EPHA7 (EPH receptor A7): enables, IEA
- EPHA4 (EPH receptor A4): enables, IEA

GO term: GPI-linked ephrin receptor activity
Combining with a GPI-anchored ephrin to initiate a change in cell activity.
Identifier: GO:0005004
Synonyms: GPI-linked Eph receptor activity
Parent terms: is a ephrin receptor activity
